regulation of postsynaptic neurotransmitter receptor activity
Homo sapiens, miEAA, miRPathDB GO Biological process mature

microRNAs (1):
hsa-miR-205-5p
